microRNA set: 3'-phosphoadenosine 5'-phosphosulfate biosynthetic process (GO:0050428)
Species: Homo sapiens
Database: miEAA, GO Annotations indirect mature

microRNAs (20):
hsa-let-7b-5p, hsa-miR-100-5p, hsa-miR-124-3p, hsa-miR-1277-5p, hsa-miR-1305, hsa-miR-18a-5p, hsa-miR-190a-3p, hsa-miR-208a-5p, hsa-miR-208b-5p, hsa-miR-223-5p, hsa-miR-297, hsa-miR-3074-3p, hsa-miR-335-3p, hsa-miR-3924, hsa-miR-5011-5p, hsa-miR-511-3p, hsa-miR-567, hsa-miR-574-5p, hsa-miR-6867-5p, hsa-miR-873-5p
